# decreased CNS synapse formation

Organism: Mus musculus
Source: Mouse Genome Informatics, Mammalian Phenotype annotations of single-gene genotypes

a reduction in the frequency of the process of generating the initial connections between an axon and effector tissue or neuron

Genes whose perturbation gives this phenotype (22):
- Ip6k3 (inositol hexaphosphate kinase 3): Ip6k3<tm1.1Snyd>/Ip6k3<tm1.1Snyd> PMID:26245967
- Srpx2 (sushi-repeat-containing protein, X-linked 2): Srpx2<em1Gmsa>/Y PMID:29920554
- Nptn (neuroplastin): Nptn<tm1.2Mtg>/Nptn<tm1.2Mtg> PMID:24554721
- Rem2 (rad and gem related GTP binding protein 2): Rem2<tm1a(EUCOMM)Hmgu>/Rem2<tm1a(EUCOMM)Hmgu> PMID:29809135
- Smc3 (structural maintenance of chromosomes 3): Smc3<tm1.2Toshi>/Smc3<+> PMID:28408410
- Cav1 (caveolin 1, caveolae protein): Cav1<tm1Mls>/Cav1<tm1Mls> PMID:21203469
- Atp6v0a1 (ATPase, H+ transporting, lysosomal V0 subunit A1): Atp6v0a1<em2Hisa>/Atp6v0a1<em2Hisa> PMID:33833240
- Phyhipl (phytanoyl-CoA hydroxylase interacting protein-like): Phyhipl<em1Tsdk>/Phyhipl<em1Tsdk> PMID:33712038
- Nexmif (neurite extension and migration factor): Nexmif<tm1(KOMP)Wtsi>/Y PMID:31704787
- Cacng2 (calcium channel, voltage-dependent, gamma subunit 2): Cacng2<stg>/Cacng2<stg> PMID:17070505
- Kalrn (kalirin, RhoGEF kinase): Kalrn<tm1.1Npl>/Kalrn<tm1.1Npl> PMID:19020030
- Lrrtm4 (leucine rich repeat transmembrane neuronal 4): Lrrtm4<tm1Amcr>/Lrrtm4<tm1Amcr> PMID:23911104
- Mecp2 (methyl CpG binding protein 2): Mecp2<tm1.1Bird>/Y PMID:17920015
- Actl6b (actin-like 6B): Actl6b<tm1Grc>/Actl6b<tm1Grc> PMID:17920018
- Chrna7 (cholinergic receptor, nicotinic, alpha polypeptide 7): Chrna7<tm1Bay>/Chrna7<tm1Bay> PMID:24983521
- Cbln1os (cerebellin 1 precursor protein opposite strand): Cbln1os<em1Xis>/Cbln1os<em1Xis> PMID:33762741
- Hapln4 (hyaluronan and proteoglycan link protein 4): Hapln4<tm1Ooh>/Hapln4<tm1Ooh> PMID:22121037
- Stau1 (staufen double-stranded RNA binding protein 1): Stau1<tm1Apa>/Stau1<tm1Apa> PMID:18922781
- Cc2d1a (coiled-coil and C2 domain containing 1A): Cc2d1a<tm1Bisu>/Cc2d1a<tm1Bisu> PMID:22375002
- Pura (purine rich element binding protein A): Pura<tm1Kkh>/Pura<tm1Kkh> PMID:12972605
- Klk8 (kallikrein related-peptidase 8): Klk8<tm1Shio>/Klk8<tm1Shio> PMID:11273653
- Agrn (agrin): Agrn<tm1Jrs>/Agrn<tm1Jrs> PMID:12221070

Identifier: MP:0004998
Synonyms: reduced CNS synapse formation
Parent terms: is a abnormal CNS synapse formation
